Phenotype: Hyperconvex vertebral body endplates
Species: Homo sapiens
Database: Human Phenotype Ontology gene annotations
Identifier: HP:0004603
Parent terms: is a Abnormality of the vertebral endplates

Genes with this phenotype in their diseases (4):
- TONSL (tonsoku like, DNA repair protein): SPONASTRIME dysplasia (ORPHA:93357, occasional)
- COL2A1 (collagen type II alpha 1 chain): spondylometaphyseal dysplasia, 'corner fracture' type (OMIM:184255)
- CCN6 (cellular communication network factor 6): Progressive pseudorheumatoid dysplasia (ORPHA:1159, frequent)
- FN1 (fibronectin 1): spondylometaphyseal dysplasia, 'corner fracture' type (OMIM:184255)
